microRNA set: IgG binding (GO:0019864)
Species: Homo sapiens
Database: miEAA, GO Annotations indirect mature

microRNAs (3):
- hsa-miR-18a-5p
- hsa-miR-335-5p
- hsa-miR-1225-3p
